Compound: PD231429
Species: Homo sapiens
Database: Probes & Drugs

Targets (4):
- ATM (ATM serine/threonine kinase): biochemical pActivity 6.15
- RORC (RAR related orphan receptor C): biochemical pActivity 5.85
- NPC1 (NPC intracellular cholesterol transporter 1): biochemical pActivity 6.35
- RAB9A (RAB9A, member RAS oncogene family): biochemical pActivity 6.15
